Organism: Saccharomyces cerevisiae S288C
Source: Saccharomyces Genome Database phenotype annotations

Genes whose perturbation gives this phenotype (4):
- DNF2 (aminophospholipid-translocating P4-type ATPase DNF2): null, classical genetics PMID:17951629
- LEM3 (Lem3p): null, classical genetics PMID:17951629
- ADE17 (bifunctional phosphoribosylaminoimidazolecarboxamide formyltransferase/IMP cyclohydrolase ADE17): null, homozygous diploid PMID:36627750
- CHO2 (phosphatidylethanolamine N-methyltransferase): null, classical genetics PMID:36627750

Phenotype: chemical compound accumulation: decreased (lysophosphatidylcholine)
Parent terms: is a chemical compound accumulation: decreased
